Organism: Candidozyma auris
Source: Gene Ontology annotations
Aspect: molecular function
Evidence codes: IEA electronic annotation

Genes annotated directly (1):
- CJI97_003933: enables, IEA

GO term: adenine phosphoribosyltransferase activity
Catalysis of the reaction: AMP + diphosphate = adenine + 5-phospho-alpha-D-ribose 1-diphosphate.
Identifier: GO:0003999
Parent terms: is a purine phosphoribosyltransferase activity
